embryonic/larval anal pad
Drosophila melanogaster, FlyBase phenotype annotations (phenotypic class, or the anatomical structure affected)

Organ consisting of paired symmetrical plates composed of large cuboidal cells, covered in a thin cuticle, and located ventrally on the last segment of the embryo/larva surrounding the anus.

Identifier: FBbt:00001894
Synonyms: larval anal pad
Parent terms: is a anal pad; is a ventral ectoderm derivative; part of embryonic/larval anus

Genes whose perturbation gives this phenotype (5):
- babo (baboon): babo<4> (larval stage) PMID:23293296
- daw (dawdle): daw<aact1> PMID:18820452
- NFAT (NFAT nuclear factor): NFAT<Δab> PMID:17368199
- sim (single-minded): sim<2> PMID:12221007
- Smox (Smad on X): Smox<MB388> (larval stage) PMID:23293296
